Organism: Mus musculus
Source: Alliance of Genome Resources curated wild-type expression
Aspect: anatomical structure

Genes expressed here (4):
- Parm1 (prostate androgen-regulated mucin-like protein 1): (TS17, RNA in situ) PMID:22766399; (TS20, RNA in situ) PMID:22766399
- Pdgfra (platelet derived growth factor receptor, alpha polypeptide): (TS20, immunohistochemistry) PMID:30323271
- Trp63 (transformation related protein 63): (TS20, immunohistochemistry) PMID:36680528; (TS19, immunohistochemistry) PMID:36680528; 2 more
- Wnt9b (WNT family member 9B): (TS17, RNA in situ) PMID:24852367

Further genes annotated to more specific terms (1):
Wnt3

Structure: cloacal membrane
The cloacal membrane (clmem) (TS:16-TS:20) is the part of the cloaca where the two different epithelia of the surface ectoderm (of the embryo) and cloacal epithelium are in direct contact with each other. Comprised of cloacal epithelium of cloacal membrane and surface ectoderm of cloacal membrane. Fgf8 marks the cloacal epithelium component. (Note: the cloacal membrane is distinct to the urogenital membrane, which is comprised of the regions of surface ectoderm and urethral plate epithelium in contact with each other and part of the genital tubercle).
Identifier: EMAPA:16832
Parent terms: part of anal region; part of cloaca
Child terms with annotated genes: cloacal epithelium of cloacal membrane (1); surface ectoderm of cloacal membrane (2)
